Set: GOBP_GLOMERULUS_MORPHOGENESIS
Species: Homo sapiens
Database: MSigDB 2026.2.Hs, GO biological process
Description: glomerulus morphogenesis
Exact source: GO:0072102

Members (8):
- BMP4 (bone morphogenetic protein 4)
- MEF2C (myocyte enhancer factor 2C)
- MTSS1 (MTSS I-BAR domain containing 1)
- NOTCH2 (notch receptor 2)
- NOTCH3 (notch receptor 3)
- PDGFRA (platelet derived growth factor receptor alpha)
- PDGFRB (platelet derived growth factor receptor beta)
- TCF21 (transcription factor 21)
